Organism: Homo sapiens
Source: Enrichr library lncHUB lncRNA Co-Expression
Set type: genes whose expression correlates most with the named gene across public RNA-seq samples
Resource: https://amp.pharm.mssm.edu/lnchub/

Genes (100):
- SLC19A2 (solute carrier family 19 member 2)
- ELP2 (elongator acetyltransferase complex subunit 2)
- NBPF6 (NBPF member 6)
- WIPI1 (WD repeat domain, phosphoinositide interacting 1)
- IARS2 (isoleucyl-tRNA synthetase 2, mitochondrial)
- EPG5 (ectopic P-granules 5 autophagy tethering factor)
- COX6C (cytochrome c oxidase subunit 6C)
- MRPS30 (mitochondrial ribosomal protein S30)
- FSIP1 (fibrous sheath interacting protein 1)
- GPR137B (G protein-coupled receptor 137B)
- ZBTB41 (zinc finger and BTB domain containing 41)
- RALGPS2 (Ral GEF with PH domain and SH3 binding motif 2)
- MACIR (macrophage immunometabolism regulator)
- GFRA1 (GDNF family receptor alpha 1)
- TRPV2 (transient receptor potential cation channel subfamily V member 2)
- KCTD3 (potassium channel tetramerization domain containing 3)
- FCRLA (Fc receptor like A)
- TEX2 (testis expressed 2)
- TMEM268 (transmembrane protein 268)
- OR5AR1 (olfactory receptor family 5 subfamily AR member 1)
- TFAP2A (transcription factor AP-2 alpha)
- EVL (Enah/Vasp-like)
- FMN1 (formin 1)
- MITF (melanocyte inducing transcription factor)
- PLXNC1 (plexin C1)
- NBPF4 (NBPF member 4)
- TDRD3 (tudor domain containing 3)
- SLC35D4 (solute carrier family 35 member D4)
- EEIG2 (EEIG family member 2)
- CT62 (cancer/testis associated 62)
- ELOVL5 (ELOVL fatty acid elongase 5)
- ATOSA (atos homolog A)
- PANK3 (pantothenate kinase 3)
- ERBB3 (erb-b2 receptor tyrosine kinase 3)
- IRX5 (iroquois homeobox 5)
- DCAF10 (DDB1 and CUL4 associated factor 10)
- ENTHD1 (ENTH domain containing 1)
- KIAA0040 (KIAA0040)
- DCPH1 (damage control phosphatase 1)
- RABEP1 (rabaptin, RAB GTPase binding effector protein 1)
- PSEN2 (presenilin 2)
- ZNF552 (zinc finger protein 552)
- GLI3 (GLI family zinc finger 3)
- GALNT6 (polypeptide N-acetylgalactosaminyltransferase 6)
- PRLR (prolactin receptor)
- TSNAX-DISC1 (TSNAX-DISC1 readthrough (NMD candidate))
- OTUD7B (OTU deubiquitinase 7B)
- LMX1B (LIM homeobox transcription factor 1 beta)
- ABL2 (ABL proto-oncogene 2, non-receptor tyrosine kinase)
- CELSR1 (cadherin EGF LAG seven-pass G-type receptor 1)
- ST8SIA6 (ST8 alpha-N-acetyl-neuraminide alpha-2,8-sialyltransferase 6)
- CERS6 (ceramide synthase 6)
- PTPRT (protein tyrosine phosphatase receptor type T)
- SLC39A6 (solute carrier family 39 member 6)
- OR5D3 (olfactory receptor family 5 subfamily D member 3)
- SLC16A6 (solute carrier family 16 member 6)
- MREG (melanoregulin)
- SNCA (synuclein alpha)
- PMEL (premelanosome protein)
- SPOPL (speckle type BTB/POZ protein like)
- DUSP4 (dual specificity phosphatase 4)
- TSNAX (translin associated factor X)
- PLEKHF2 (pleckstrin homology and FYVE domain containing 2)
- INPP4B (inositol polyphosphate-4-phosphatase type II B)
- HHAT (hedgehog acyltransferase)
- IL6ST (interleukin 6 cytokine family signal transducer)
- UGCG (UDP-glucose ceramide glucosyltransferase)
- AFF3 (ALF transcription elongation factor 3)
- PRDM7 (PR/SET domain 7)
- XBP1 (X-box binding protein 1)
- FARP2 (FERM, ARH/RhoGEF and pleckstrin domain protein 2)
- TBC1D9 (TBC1 domain family member 9)
- CPEB2 (cytoplasmic polyadenylation element binding protein 2)
- BMPR1B (bone morphogenetic protein receptor type 1B)
- FOXA1 (forkhead box A1)
- TRPS1 (transcriptional repressor GATA binding 1)
- IGSF3 (immunoglobulin superfamily member 3)
- FAM241A (family with sequence similarity 241 member A)
- MAGED2 (MAGE family member D2)
- HSPA4 (heat shock protein family A (Hsp70) member 4)
- HCAR1 (hydroxycarboxylic acid receptor 1)
- TPRG1 (tumor protein p63 regulated 1)
- CDK2 (cyclin dependent kinase 2)
- LDLRAD3 (low density lipoprotein receptor class A domain containing 3)
- ZNF24 (zinc finger protein 24)
- MLPH (melanophilin)
- ESR1 (estrogen receptor 1)
- ARSG (arylsulfatase G)
- VAV3 (vav guanine nucleotide exchange factor 3)
- ZFYVE16 (zinc finger FYVE-type containing 16)
- DNAJA4 (DnaJ heat shock protein family (Hsp40) member A4)
- SCUBE2 (signal peptide, CUB domain and EGF like domain containing 2)
- BTRC (beta-transducin repeat containing E3 ubiquitin protein ligase)
- GATA3 (GATA binding protein 3)
- DNAJC12 (DnaJ heat shock protein family (Hsp40) member C12)
- MRTFB (myocardin related transcription factor B)
- WWP1 (WW domain containing E3 ubiquitin protein ligase 1)
- TTC39A (tetratricopeptide repeat domain 39A)
- KIF16B (kinesin family member 16B)
- TULP4 (TUB like protein 4)

Set: LINC00504
